Astrovirus MLB1 ORF1a
Homo sapiens, Enrichr library Virus-Host PPI P-HIPSTer 2020

Set type: human proteins that interact, or are predicted to interact, with a virus or viral protein
Resource: http://phipster.org/

Genes (18):
- YWHAG (tyrosine 3-monooxygenase/tryptophan 5-monooxygenase activation protein gamma)
- ITGA4 (integrin subunit alpha 4)
- CTNNB1 (catenin beta 1)
- BRCA1 (BRCA1 DNA repair associated)
- YWHAZ (tyrosine 3-monooxygenase/tryptophan 5-monooxygenase activation protein zeta)
- YWHAQ (tyrosine 3-monooxygenase/tryptophan 5-monooxygenase activation protein theta)
- STAT1 (signal transducer and activator of transcription 1)
- APP (amyloid beta precursor protein)
- SRC (SRC proto-oncogene, non-receptor tyrosine kinase)
- GRB2 (growth factor receptor bound protein 2)
- YWHAE (tyrosine 3-monooxygenase/tryptophan 5-monooxygenase activation protein epsilon)
- TERF1 (telomeric repeat binding factor 1)
- YWHAH (tyrosine 3-monooxygenase/tryptophan 5-monooxygenase activation protein eta)
- ATM (ATM serine/threonine kinase)
- SFN (stratifin)
- TERF2 (telomeric repeat binding factor 2)
- STAT3 (signal transducer and activator of transcription 3)
- YWHAB (tyrosine 3-monooxygenase/tryptophan 5-monooxygenase activation protein beta)
